Organism: Rattus norvegicus
Source: Alliance of Genome Resources disease annotations
Evidence codes: IEA electronic annotation

Associated genes (1):
- Aprt (adenine phosphoribosyl transferase): implicated via orthology, IEA based on APRT (Hsa), Aprt (Mmu)

Disease: adenine phosphoribosyltransferase deficiency
A purine-pyrimidine metaobolic disorder characterized by the formation 2,8-dihydroxyadenine stones and renal failure secondary to intratubular crystalline precipitation and has material basis in homozygous or compound heterozygous mutation in the gene encoding adenine phosphoribosyltransferase (APRT) on chromosome 16q24.
Identifier: DOID:0060350
Synonyms: 2,8-Dihydroxyadenine Urolithiasis; 2,8-Dihydroxyadeninuria; APRTD; APRT Deficiency; APRT-RELATED CONDITION; APRT-RELATED DISORDERS
Parent terms: is a autosomal recessive disease; is a urolithiasis; is a purine-pyrimidine metabolic disorder
